Organism: Macaca mulatta
Source: Gene Ontology annotations
Aspect: biological process
Evidence codes: IEA electronic annotation

Genes annotated directly: involved in, IEA (5):
- ADCY6 (adenylate cyclase 6)
- HTR4 (5-hydroxytryptamine receptor 4)
- HTR6 (5-hydroxytryptamine receptor 6)
- HTR7 (5-hydroxytryptamine receptor 7)
- LOC694289

GO term: adenylate cyclase-activating serotonin receptor signaling pathway
An adenylate cyclase-activating G protein-coupled receptor signaling pathway initiated by serotonin binding to its receptor, and ending with the regulation of a downstream cellular process.
Identifier: GO:0007192
Synonyms: serotonin receptor, adenylyl cyclase activating pathway
Parent terms: is a adenylate cyclase-activating G protein-coupled receptor signaling pathway; is a serotonin receptor signaling pathway
